Organism: Macaca mulatta
Source: Gene Ontology annotations
Aspect: biological process
Evidence codes: IBA biological aspect of ancestor; IEA electronic annotation

Genes annotated directly (3):
- MACC1 (MET transcriptional regulator MACC1): involved in, IBA; IEA
- PTPN1 (protein tyrosine phosphatase non-receptor type 1): involved in, IEA
- PTPN2 (protein tyrosine phosphatase non-receptor type 2): involved in, IEA

Further genes annotated to more specific terms (2):
ADAMTS12, ESM1

GO term: regulation of hepatocyte growth factor receptor signaling pathway
Any process that modulates the frequency, rate or extent of hepatocyte growth factor receptor signaling pathway.
Identifier: GO:1902202
Synonyms: regulation of HGF receptor signaling pathway; regulation of HGF receptor signalling pathway
Parent terms: is a regulation of signal transduction
Regulates: regulates hepatocyte growth factor receptor signaling pathway
Child terms with annotated genes: negative regulation of hepatocyte growth factor receptor signaling pathway (1); positive regulation of hepatocyte growth factor receptor signaling pathway (1)
